Curated Gene Ontology annotations of one organism
Evidence codes: ISS sequence or structural similarity

host cell cytoplasm (cellular component, GO:0030430)
- rep (Replicase polyprotein 1ab): located in, ISS

cysteine-type deubiquitinase activity (molecular function, GO:0004843)
- 1a (Replicase polyprotein 1a): enables, ISS

methyltransferase cap1 activity (molecular function, GO:0004483)
- rep: enables, ISS

Organism: Rousettus bat coronavirus HKU9
